# RD3

Organism: Homo sapiens
Source: miEAA, miRTarBase mature

microRNAs (25):
hsa-miR-374c-3p, hsa-miR-5690, hsa-miR-20b-3p, hsa-miR-6847-5p, hsa-miR-564, hsa-miR-4257, hsa-miR-4695-5p, hsa-miR-6514-3p, hsa-miR-3910, hsa-miR-451b, hsa-miR-550a-5p, hsa-miR-665, hsa-miR-202-5p, hsa-miR-1271-3p, hsa-miR-4779, hsa-miR-634, hsa-miR-214-5p, hsa-miR-7977, hsa-miR-550a-3-5p, hsa-miR-329-5p, hsa-miR-3692-3p, hsa-miR-4266, hsa-miR-6767-3p, hsa-miR-6811-3p, hsa-miR-605-3p
